iron chaperone activity (GO:0034986)
Homo sapiens, miEAA, GO Annotations indirect mature

microRNAs (122):
hsa-let-7a-5p hsa-let-7b-5p hsa-let-7c-5p hsa-let-7d-5p hsa-let-7e-5p hsa-let-7f-5p hsa-let-7g-5p hsa-let-7i-5p hsa-miR-100-5p hsa-miR-1179 hsa-miR-1193 hsa-miR-1224-3p hsa-miR-124-3p hsa-miR-1250-3p hsa-miR-1252-3p hsa-miR-125a-3p hsa-miR-1270 hsa-miR-1304-3p hsa-miR-1307-3p hsa-miR-145-5p hsa-miR-153-5p hsa-miR-1827 hsa-miR-1908-5p hsa-miR-193b-5p hsa-miR-199a-3p
hsa-miR-199b-3p hsa-miR-19a-3p hsa-miR-202-3p hsa-miR-203b-3p hsa-miR-212-5p hsa-miR-222-5p hsa-miR-2681-5p hsa-miR-299-3p hsa-miR-30a-3p hsa-miR-30d-3p hsa-miR-30e-3p hsa-miR-3129-5p hsa-miR-3165 hsa-miR-335-5p hsa-miR-342-5p hsa-miR-3612 hsa-miR-3662 hsa-miR-3663-5p hsa-miR-3665 hsa-miR-369-3p hsa-miR-370-5p hsa-miR-374a-5p hsa-miR-374b-5p hsa-miR-378a-5p hsa-miR-3934-5p
hsa-miR-411-5p hsa-miR-4284 hsa-miR-4458 hsa-miR-4500 hsa-miR-4520-2-3p hsa-miR-4529-3p hsa-miR-4536-5p hsa-miR-4635 hsa-miR-4638-5p hsa-miR-4651 hsa-miR-4664-5p hsa-miR-4680-5p hsa-miR-4726-3p hsa-miR-4736 hsa-miR-4738-3p hsa-miR-4740-3p hsa-miR-4757-5p hsa-miR-4772-3p hsa-miR-500b-3p hsa-miR-506-3p hsa-miR-519d-5p hsa-miR-522-3p hsa-miR-545-5p hsa-miR-548c-3p hsa-miR-559
hsa-miR-5692b hsa-miR-5692c hsa-miR-5696 hsa-miR-579-3p hsa-miR-589-5p hsa-miR-6072 hsa-miR-608 hsa-miR-6082 hsa-miR-6131 hsa-miR-619-5p hsa-miR-620 hsa-miR-624-3p hsa-miR-640 hsa-miR-650 hsa-miR-6506-5p hsa-miR-6507-3p hsa-miR-658 hsa-miR-663a hsa-miR-664b-3p hsa-miR-6737-5p hsa-miR-6741-3p hsa-miR-6742-5p hsa-miR-6744-3p hsa-miR-6747-5p hsa-miR-6758-3p
hsa-miR-6778-3p hsa-miR-6787-5p hsa-miR-6790-3p hsa-miR-6808-5p hsa-miR-6812-5p hsa-miR-6813-3p hsa-miR-6819-5p hsa-miR-6821-3p hsa-miR-6866-5p hsa-miR-6878-3p hsa-miR-6890-3p hsa-miR-6891-3p hsa-miR-6893-5p hsa-miR-7153-3p hsa-miR-7158-3p hsa-miR-764 hsa-miR-8056 hsa-miR-8066 hsa-miR-935 hsa-miR-936 hsa-miR-940 hsa-miR-98-5p
